Organism: Macaca mulatta
Source: Gene Ontology annotations
Aspect: biological process
Evidence codes: IBA biological aspect of ancestor; IEA electronic annotation; ISS sequence or structural similarity

Genes annotated directly (4):
- APOD (apolipoprotein D): involved in, ISS
- DPYSL3 (dihydropyrimidinase like 3): involved in, ISS
- SOD1 (superoxide dismutase 1): involved in, ISS
- MORN4 (MORN repeat containing 4): involved in, IEA; IBA

Genes annotated directly: involved in, IEA (5):
FOLR1 NPPC PLCG2 SARM1 TREM2

Further genes annotated to more specific terms (2):
- CSPG5 (chondroitin sulfate proteoglycan 5)
- NREP (neuronal regeneration related protein)

GO term: response to axon injury
Any process that results in a change in state or activity of a cell or an organism (in terms of movement, secretion, enzyme production, gene expression, etc.) as a result of an axon injury stimulus.
Identifier: GO:0048678
Parent terms: is a response to wounding
Child terms with annotated genes: axon regeneration (4)
